# ZBED5 (zinc finger BED-type containing 5)

Organism: Homo sapiens
Source: ChEA3 tissue library, lymphatic
Content: genes co-expressed with the factor in samples of this tissue

Co-expressed genes (300):
TIA1, PAXBP1, CEPT1, ADCY10P1, RRN3P1, LUC7L3, CLK4, ARGLU1, INTS6L, ZNF83, ZMAT1, TRIM52, RBM6, CGGBP1, RBM5, ZNF266, RP11-488L18.4, AHSA2P, C2CD5, ZRANB2, CCNT2, ZNF700, RBM26, ZNF224, ZNF558,
CH507-9B2.9, PNISR, THOC1, SRSF6, ZMYM6, SF3B1, LUC7L, PCMTD2, ARMH1, GOLGA6L9, PRPF39, IFT80, ZNF439, GPCPD1, RSRP1, OGA, ZNF211, ZNF600, ZNF37BP, RP4-635E18.9, AMY2B, HNRNPH1, FAM111A, PPP4R3A, PDE7A,
SRSF11, TLR10, ZNF84, RP11-401E5.2, ZBTB18, ST3GAL5, OFD1, NPM1P25, PPWD1, ZNF548, RBM25, CEP95, FNBP4, DGKA, ZNF529, HNRNPA1L2, ERMARD, CLK1, TNFAIP8, ZNF160, AGER, LORICRIN, PARP15, RCOR3, PRPF38B,
TTC14, APBB1IP, NGLY1, NKTR, CERKL, ALG13, PCGF3, PLEKHO1, USP32P1, TRMT13, CFAP44, PHF11, ZNF404, SLC35E2B, ANAPC4, LRRC37A2, ZNF12, CARMIL2, ZBTB1, SUZ12, NCKAP1L, AMPD3, GSAP, ZNF671, ZNF493,
PDCL3P4, ZNF763, ZNF594, ERCC5, YTHDC1, ATOSA, RBBP6, MED28, TMEM260, PGGHG, MTRF1, NPIPB5, SENP6, ITFG2, CTD-2062F14.2, ZNF655, DMTF1, ZNF780B, AP4B1, IRAK4, MARCHF9, EPC1, HMGB1, ANO9, CNTRL,
KRIT1, ZSCAN30, ZFP3, ERMN, ALG10B, SLTM, IKZF3, PRP4K, MS4A14, PHC1, ANKRD49, DRAM2, HNRNPDL, PRL, SP140, FBXO11, ARHGAP4, SEPTIN1, MSANTD2, ZFP62, ZNF589, TAB3, CCT6A3P, VHL, CEP85L,
SLC25A36, DEF6, TRIM60P18, RFX5, BRD7, PATZ1, SREK1, BTG1, CCDC14, DNASE1, BLNK, CSN1S1, GLCCI1, TMEM161B, CD1D, ACSF3, IL24, CREBZF, POLI, PLEKHF2, ZNF606, NCBP3, RPAIN, CCDC88B, ZNF107,
GLS, CARF, PNN, ZNF559, KRT14, FAM193B, MORC3, ZC3H11A, RBM12B, MBTD1, GOLGA2P5, LIMD2, RESF1, SERPINB13, RBM39, GSDMB, ZNF827, EDRF1, AKIRIN2, TIAL1, CD27, CLEC2D, ANKRD10, OGT, RP11-407P18.1,
FCRL3, SETDB2, STIM2, DSC3, UPF3A, WDR33, SPRR1B, PARVG, AGAP6, RELCH, BTK, VCPKMT, HNRNPU, DDX6, RP4-798A17.5, PCF11, ZFC3H1, TRAF5, TRIM22, AGAP4, YPEL3, SLC27A6, TAF4B, PPP4R3B, ZNF137P,
TBC1D10C, ZBTB35, TRIM41, OBSCN, TAF7, H2BW2, SLC18A2, SON, TTC21A, EHMT2, BMF, ZNF195, ZNF22, RAP2C, MTMR4, MTMR1, OSGEP, MTERF1, KRT5, RAD17, PBX2, SAP25, KRT6A, SEPTIN7, MCM3AP,
HNRNPD, AFG3L1P, FCRL2, CUL9, IVL, NFATC2IP, ESR2, NBPF11, PLA2G6, CARD11, CHTOP, ATXN7L3B, PAN2, PABIR2, CBFA2T3, JAZF1, DYRK2, ZNF117, BLK, EPM2AIP1, ANGEL2, CHMP7, POLG2, RCSD1, RALGPS2,
PLEKHA2, ZNF875, MITD1, TCERG1, ZNF140, HSPBAP1, ZNF721, ZNF577, ZNF23, CCDC18, IKBKB, OMA1, CR2, C6orf62, RP11-437B10.1, WASHC2C, FCGR2B, MSL3, TRAF3IP3, VN1R85P, MIS12, CWF19L1, PRKCB, HP1BP3, AIRE
